Relations of Homo sapiens SNTB2 in curated interaction databases, through Pathway Commons

SNTB2 interacts with ABCA1 (IntAct/BioGRID/HPRD) [PMID 12054535, 16192269]; ADGRB1 (BioGRID) [PMID 23782696]; ADRA1D (IntAct/BioGRID/HPRD) [PMID 16533813, 18468998, 21115837, 26617989, 27382054]; AJUBA (BioGRID) [PMID 33961781]; ANG (IntAct) [PMID 28777577]; ANLN (BioGRID) [PMID 31586073]; ARHGEF16 (IntAct/BioGRID) [PMID 32203420]; C9orf78 (BioGRID) [PMID 35241646]; CARM1 (BioGRID) [PMID 24981860]; CARTPT (BioGRID) [PMID 33961781]; CASK (IntAct/BioGRID) [PMID 25852190, 32707033, 33961781]; CAVIN1 (IntAct/BioGRID) [PMID 28514442]; CDC42 (BioGRID) [PMID 31871319]; CDKN1A (BioGRID) [PMID 23443559]; CFAP36 (IntAct/BioGRID) [PMID 28514442, 33961781]; CFTR (IntAct) [PMID 36012204]; CHEK1 (BioGRID) [PMID 33961781]; CIC (BioGRID) [PMID 29844126]; COG6 (IntAct/BioGRID) [PMID 28514442, 33961781]; CPNE5 (IntAct/BioGRID) [PMID 28514442, 33961781]; CTNNAL1 (IntAct/BioGRID) [PMID 21115837, 33961781]; CUL3 (BioGRID) [PMID 35563538]; CUL4A (BioGRID) [PMID 30945288]; CYLD (BioGRID) [PMID 31067453]; DAG1 (IntAct) [PMID 30914516].
SNTB2 interacts with DGKZ (BioGRID/HPRD) [PMID 11352924]; DMD (IntAct/BioGRID/HPRD) [PMID 7844150, 8576247, 22937058, 28514442, 33961781]; DNAJC5 (BioGRID) [PMID 33957083]; DTNA (BioGRID/HPRD) [PMID 12206805, 24981860, 33961781]; DTNB (BioGRID) [PMID 24981860, 33961781]; DTNBP1 (IntAct/BioGRID) [PMID 26186194, 28514442]; DYRK2 (IntAct/BioGRID) [PMID 32707033]; EGFR (IntAct/BioGRID) [PMID 35384245]; EGLN3 (BioGRID) [PMID 26972000]; ELAVL1 (BioGRID) [PMID 19322201]; ERBB4 (BIND/IntAct/BioGRID/HPRD) [PMID 10725395]; ESR1 (IntAct/BioGRID) [PMID 31527615]; ESR2 (BioGRID) [PMID 29509190]; EZR (IntAct/BioGRID) [PMID 29568061]; FAM167A (BioGRID) [PMID 33961781]; FBXW7 (BioGRID) [PMID 33658012]; FCGR1A (IntAct/BioGRID) [PMID 28514442]; FGFR1 (IntAct/BioGRID) [PMID 35384245]; FGFR3 (IntAct/BioGRID) [PMID 35384245]; FGFR4 (IntAct/BioGRID) [PMID 35384245]; FLOT1 (BioGRID) [PMID 34079125]; FRK (IntAct/BioGRID) [PMID 32707033]; G3BP1 (BioGRID) [PMID 26777405]; GOLT1B (IntAct/BioGRID) [PMID 26496610]; GRIP1 (BioGRID) [PMID 33961781].
SNTB2 interacts with HDAC6 (BioGRID) [PMID 35676659]; HERC5 (BioGRID) [PMID 34147029]; HMG20A (IntAct/BioGRID) [PMID 28514442, 33961781]; HNRNPF (BioGRID) [PMID 33961781]; HSCB (IntAct/BioGRID) [PMID 28380382]; INSYN1 (BioGRID) [PMID 33961781]; KCNA4 (BioGRID) [PMID 33961781]; KCNJ12 (BioGRID/HPRD) [PMID 15024025]; KCNJ2 (IntAct) [PMID 32541000]; KCNK3 (IntAct) [PMID 36012204]; KIF14 (BioGRID) [PMID 31586073]; L3HYPDH (BioGRID) [PMID 33961781]; LCK (BioGRID) [PMID 34079125]; LIN7A (IntAct/BioGRID) [PMID 24366813]; LIN7B (BioGRID) [PMID 33961781]; LIN7C (BioGRID) [PMID 33961781]; LRCH3 (BioGRID) [PMID 29467281]; LURAP1L (IntAct/BioGRID) [PMID 26186194, 28514442, 33961781]; MARK1 (BioGRID) [PMID 36736316]; MARK2 (IntAct/BioGRID) [PMID 19615732, 36736316]; MARK3 (BioGRID) [PMID 36736316]; MAST1 (BioGRID/HPRD) [PMID 10404183]; MAST2 (BioGRID/HPRD) [PMID 10404183]; MCM7 (IntAct) [PMID 23764002]; MYC (BioGRID) [PMID 32140074].
SNTB2 interacts with NDEL1 (IntAct/BioGRID) [PMID 28514442, 33961781]; NIPSNAP3A (BioGRID) [PMID 33961781]; NOS1 (BioGRID) [PMID 33961781]; NR3C1 (BioGRID) [PMID 31182584]; NUP35 (BioGRID) [PMID 32344865]; NUPR1 (BioGRID) [PMID 32780723]; OTULIN (BioGRID) [PMID 37589075]; P4HA1 (BioGRID) [PMID 33961781]; PDGFRA (IntAct/BioGRID) [PMID 35384245]; PDGFRB (IntAct/BioGRID) [PMID 35384245]; PDPK1 (BioGRID) [PMID 36736316]; PHKG2 (BioGRID) [PMID 36736316]; PLEKHA2 (BioGRID) [PMID 19786618, 33961781]; PLEKHA4 (BioGRID) [PMID 31091453]; PLEKHG7 (BioGRID) [PMID 33961781]; PRKN (BioGRID) [PMID 35256949, 35509820]; PTEN (BioGRID) [PMID 26561776]; PTPRN (IntAct/BioGRID/HPRD) [PMID 11043403, 11483505]; RAC1 (BioGRID) [PMID 31871319]; RAC2 (BioGRID) [PMID 31871319]; RAC3 (BioGRID) [PMID 31871319]; RECQL4 (BioGRID) [PMID 29229926]; RHOA (BioGRID) [PMID 31871319]; RHOB (BioGRID) [PMID 31871319]; RHOD (BioGRID) [PMID 31871319].
SNTB2 interacts with RHOF (BioGRID) [PMID 31871319]; RHOG (BioGRID) [PMID 31871319]; RHOJ (BioGRID) [PMID 31871319]; RHOQ (BioGRID) [PMID 31871319]; RHOU (BioGRID) [PMID 31871319]; RHPN1 (IntAct/BioGRID) [PMID 28514442, 33961781]; ROR2 (IntAct/BioGRID) [PMID 35384245]; RPP25L (BioGRID) [PMID 33961781]; RPS6KA1 (BioGRID) [PMID 31678930, 36736316]; RPS6KA3 (BioGRID) [PMID 36736316]; RPS6KA4 (BioGRID) [PMID 36736316]; SAV1 (IntAct/BioGRID) [PMID 24255178]; SCGN (BioGRID) [PMID 33961781]; SCN4A (HPRD) [PMID 9412493]; SCN5A (BioGRID/HPRD) [PMID 9412493]; SCRIB (IntAct) [PMID 26617989]; SEMG1 (BioGRID) [PMID 33961781]; SEMG2 (BioGRID) [PMID 33961781]; SGF29 (BioGRID) [PMID 33961781]; SKAP2 (BioGRID) [PMID 33961781]; SNTA1 (BioGRID) [PMID 33961781]; SNTB1 (BioGRID) [PMID 24981860, 33961781]; SNTG1 (BioGRID) [PMID 33961781]; SNTG2 (IntAct/BioGRID) [PMID 28514442, 33961781]; SNX12 (BioGRID) [PMID 35271311].
SNTB2 interacts with SPZ1 (IntAct/BioGRID) [PMID 26186194, 28514442, 35140242]; SQSTM1 (BioGRID) [PMID 30581152]; TAGAP (BioGRID) [PMID 33961781]; TBC1D2B (BioGRID) [PMID 33961781]; TIAM1 (IntAct/BioGRID) [PMID 32203420]; TIPARP (BioGRID) [PMID 35439318]; TNS1 (IntAct/BioGRID) [PMID 27880917]; TNS2 (IntAct/BioGRID) [PMID 27432908, 27880917, 28330616, 28675297]; TNS3 (IntAct/BioGRID) [PMID 27880917]; TRIM67 (BioGRID) [PMID 36215168]; UBC (BioGRID) [PMID 23314748]; UTRN (IntAct/BioGRID/HPRD) [PMID 7844150, 8576247, 12054535, 24981860, 33961781, 35271311]; VCP (BioGRID) [PMID 29599191]; XPO1 (BioGRID) [PMID 26673895]; ZBTB2 (BioGRID) [PMID 33961781]; ZGPAT (IntAct/BioGRID) [PMID 24981860]; ZMYM1 (IntAct) [PMID 25852190].